Organism: Escherichia coli K-12
Source: Gene Ontology annotations
Aspect: molecular function
Evidence codes: IBA biological aspect of ancestor; IDA direct assay; IEA electronic annotation

Genes annotated directly (1):
- rsmD (16S rRNA m(2)G966 methyltransferase): enables, IDA PMID:17189261; IEA; IBA

GO term: 16S rRNA (guanine(966)-N(2))-methyltransferase activity
Catalysis of the reaction: S-adenosyl-L-methionine + guanosine(966) in 16S rRNA = N(2)-methylguanosine(966) in 16S rRNA + S-adenosyl-L-homocysteine.
Identifier: GO:0052913
Parent terms: is a rRNA (guanine-N2-)-methyltransferase activity
